iModulon: YieP
Organism: Escherichia coli K-12
Source: iModulonDB, PRECISE 278
Method: independent component analysis of RNA-seq profiles; genes with weights of opposite sign move in opposite directions
Function: Unknown
Category: Regulator Discovery

Genes (11):
- yieP (DNA-binding transcriptional dual regulator YieP): weight -0.349
- yohJ (putative 3-hydroxypropanoate export protein YohJ): weight +0.264
- ykgE (putative lactate utilization oxidoreductase YkgE): weight +0.238
- yohK (putative 3-hydroxypropanoate export protein YohK): weight +0.202
- ykgG (DUF162 domain-containing lactate utilization protein YkgG): weight +0.158
- ykgF (putative amino acid dehydrogenase with NAD(P)-binding domain and ferridoxin-like domain): weight +0.157
- adiY (DNA-binding transcriptional activator AdiY): weight +0.138
- btsT (pyruvate:H(+) symporter): weight +0.136
- mgrB (PhoQ kinase inhibitor): weight -0.124
- decR (DNA-binding transcriptional activator DecR): weight +0.098
- cdd (cytidine/deoxycytidine deaminase): weight +0.094
